vascular tortuosity
Homo sapiens, Harmonizome dataset HPO Gene-Disease Associations

Link: http://compbio.charite.de/hpoweb/showterm?id=HP:0004948
Set type: phenotype
Association: gene-phenotype associations by mapping disease genes to disease phenotypes
Measurement: association by data aggregation

Genes (9):
APP, ATP7A, EFEMP2, FBLN5, SLC2A10, SMAD3, TGFB2, TGFBR1, TGFBR2
